# abnormal coat/ hair morphology

Organism: Mus musculus
Source: Mouse Genome Informatics, Mammalian Phenotype annotations of single-gene genotypes
Further genes annotated only to more specific terms: 993

any anomaly in the color, structure, growth, or texture of the hair

Genes whose perturbation gives this phenotype (174):
- Vps37a: Vps37a<em1(IMPC)Tcp>/Vps37a<+>
- Alg8: Alg8<em1(IMPC)J>/Alg8<+>
- fd: fd/fd; fd<2J>/fd<2J>
- Klf16: Klf16<em1(IMPC)J>/Klf16<+>
- skc38: skc38/skc38
- Utp4 (UTP4 small subunit processome component): Utp4<em1(IMPC)J>/Utp4<+>
- Gipc2: Gipc2<em1(IMPC)J>/Gipc2<em1(IMPC)J>
- Nxnl2 (nucleoredoxin-like 2): Nxnl2<em1(IMPC)Ccpcz>/Nxnl2<+>
- Mturn: Mturn<tm1.1(KOMP)Vlcg>/Mturn<tm1.1(KOMP)Vlcg>
- Apof: Apof<tm1.1(KOMP)Vlcg>/Apof<tm1.1(KOMP)Vlcg>
- Ng: Ng/Ng<+> PMID:686820; Ng/Ng PMID:686820
- Vdr: Vdr<tm1Ska>/Vdr<tm1Ska> PMID:11851870; Vdr<em1(IMPC)Hmgu>/Vdr<em1(IMPC)Hmgu>
- Acvr1b: Acvr1b<tm1.1(KOMP)Vlcg>/Acvr1b<+>
- Afg1l: Afg1l<em1(IMPC)Kmpc>/Afg1l<em1(IMPC)Kmpc>
- Il2rb: Il2rb<tm1b(EUCOMM)Hmgu>/Il2rb<tm1b(EUCOMM)Hmgu>
- 2510009E07Rik: 2510009E07Rik<em1(IMPC)Ccpcz>/2510009E07Rik<em1(IMPC)Ccpcz>
- scb: scb/scb
- Pgm1: Pgm1<em1(IMPC)J>/Pgm1<+>
- Ctsl: Ctsl<nkt>/Ctsl<nkt> PMID:10199917; Ctsl<tm1Alpk>/Ctsl<tm1Alpk> PMID:15154914; Ctsl<nkt>/Ctsl<nkt> PMID:12163394
- Itsn2: Itsn2<tm1.1(KOMP)Vlcg>/Itsn2<tm1.1(KOMP)Vlcg>
- Znhit1: Znhit1<em1(IMPC)J>/Znhit1<+>
- Trip13: Trip13<tm1.1(KOMP)Vlcg>/Trip13<tm1.1(KOMP)Vlcg>
- Foxn1: Foxn1<nu>/Foxn1<nu> PMID:15610506
- Liph: Liph<tm1Aoki>/Liph<tm1Aoki> PMID:21857648
- Rergl: Rergl<em1(IMPC)J>/Rergl<em1(IMPC)J>
- Heph: Heph<tm1.2Jdun>/Heph<tm1.2Jdun> PMID:22342521
- Slain2: Slain2<em1(IMPC)J>/Slain2<+>
- Acer1: Acer1<tm1a(EUCOMM)Wtsi>/Acer1<tm1a(EUCOMM)Wtsi> PMID:27126290
- carc: carc/carc PMID:16972005
- Dbi: Dbi<tm1Smdp>/Dbi<tm1Smdp> PMID:21106527
- gdn (golden): gdn/gdn PMID:3164745
- Lbr: Lbr<ic-2J>/Lbr<ic-2J> PMID:12490533; Lbr<ic-3J>/Lbr<ic-3J> PMID:12490533; Lbr<em1(IMPC)Tcp>/Lbr<em1(IMPC)Tcp>
- Tgfa: Tgfa<wa1>/Tgfa<wa1>
- Gls2: Gls2<em1(IMPC)Tcp>/Gls2<em1(IMPC)Tcp>
- Otogl: Otogl<em1(IMPC)J>/Otogl<em1(IMPC)J>
- Hr: Hr<em1(IMPC)H>/Hr<em1(IMPC)H>
- Nsdhl: Nsdhl<Bpa-1H>/Nsdhl<+> PMID:6682087; Nsdhl<Str-1Or>/Nsdhl<+>
- Pcsk2: Pcsk2<em1(IMPC)H>/Pcsk2<em1(IMPC)H>
- Traf6: Traf6<tm1Jino>/Traf6<tm1Jino> PMID:12060722
- Polr1c: Polr1c<em1(IMPC)J>/Polr1c<+>
- Banf1: Banf1<em1(IMPC)J>/Banf1<+>
- Ercc2: Ercc2<tm2(ERCC2)Jhjh>/Ercc2<tm2(ERCC2)Jhjh> PMID:9651581
- Bnc1: Bnc1<em1(IMPC)H>/Bnc1<em1(IMPC)H>
- Mir205: Mir205<tm1.2Yir>/Mir205<tm1.2Yir> PMID:23974039
- Papolg: Papolg<em1(IMPC)J>/Papolg<+>
- Asl: Asl<tm1Brle>/Asl<tm1Brle> PMID:22081021
- Elovl3: Elovl3<tm1Jaco>/Elovl3<tm1Jaco> PMID:14581464
- Dnm1l: Dnm1l<tm1b(KOMP)Wtsi>/Dnm1l<+>
- Brd7: Brd7<tm2a(EUCOMM)Wtsi>/Brd7<+>
- Klk15 (kallikrein related-peptidase 15): Klk15<em1(IMPC)Ccpcz>/Klk15<em1(IMPC)Ccpcz>
- Lurap1: Lurap1<em1(IMPC)J>/Lurap1<em1(IMPC)J>
- Mlana: Mlana<tm1.2Bee>/Mlana<tm1.2Bee> PMID:21943097
- skc37: skc37/skc37
- Ano7: Ano7<em1(IMPC)J>/Ano7<em1(IMPC)J>
- Chp1: Chp1<em1(IMPC)Tcp>/Chp1<+>
- Foxj3: Foxj3<tm1b(EUCOMM)Wtsi>/Foxj3<+>
- Prlr: Prlr<tm1Cnp>/Prlr<tm1Cnp> PMID:11356702
- St7: St7<em1(IMPC)J>/St7<em1(IMPC)J>
- Adarb2: Adarb2<em1(IMPC)Tcp>/Adarb2<em1(IMPC)Tcp>
- Hspb8: Hspb8<em1(IMPC)J>/Hspb8<em1(IMPC)J>
- Rbms1: Rbms1<tm1b(EUCOMM)Wtsi>/Rbms1<+>
- Ak4: Ak4<em1(IMPC)Kmpc>/Ak4<em1(IMPC)Kmpc>
- Tmprss6: Tmprss6<tm1b(EUCOMM)Wtsi>/Tmprss6<tm1b(EUCOMM)Wtsi>
- Ttc7: Ttc7<em1(IMPC)J>/Ttc7<+>
- Rad18: Rad18<tm1a(EUCOMM)Wtsi>/Rad18<tm1a(EUCOMM)Wtsi>
- Slc35h1 (solute carrier family 35 member H1): Slc35c2<tm1.1(KOMP)Vlcg>/Slc35c2<tm1.1(KOMP)Vlcg>
- Actrt3: Actrt3<tm1.1(KOMP)Vlcg>/Actrt3<tm1.1(KOMP)Vlcg>
- Pde6a: Pde6a<em2(IMPC)Mbp>/Pde6a<em2(IMPC)Mbp>
- Fgf5: Fgf5<go>/Fgf5<go>; Fgf5<go-Y>/Fgf5<go-Y>
- Gramd2b: Gramd2b<em1(IMPC)J>/Gramd2b<em1(IMPC)J>
- Mpzl3: Mpzl3<ruf>/Mpzl3<ruf>
- soc: soc/soc
- Mc5r: Mc5r<tm1Cone>/Mc5r<tm1Cone> PMID:9413988
- 2310011J03Rik: 2310011J03Rik<em1(IMPC)Mbp>/2310011J03Rik<+>
- Tg: Tg<em1(IMPC)J>/Tg<em1(IMPC)J>
- Edaradd: Edaradd<cr>/Edaradd<cr> PMID:1166079
- Tspan11: Tspan11<tm2b(EUCOMM)Wtsi>/Tspan11<tm2b(EUCOMM)Wtsi>
- Asb4: Asb4<em1(IMPC)Ccpcz>/Asb4<em1(IMPC)Ccpcz>
- Sdr42e1: Sdr42e1<em1(IMPC)J>/Sdr42e1<em1(IMPC)J>
- Afap1l2: Afap1l2<tm1b(KOMP)Wtsi>/Afap1l2<tm1b(KOMP)Wtsi>
- Prrc2c: Prrc2c<em1(IMPC)J>/Prrc2c<+>
- Dnaaf1 (dynein, axonemal assembly factor 1): Dnaaf1<em1(IMPC)J>/Dnaaf1<+>
- Phactr1: Phactr1<em1(IMPC)Mbp>/Phactr1<em1(IMPC)Mbp>
- Akap8l: Akap8l<em1(IMPC)J>/Akap8l<em1(IMPC)J>
- exf (exfoliative): exf/exf PMID:131843
- Trp53: Trp53<tm1.2Awbr>/Trp53<tm1.2Awbr> PMID:21411755
- Atp7a: Atp7a<Mo-ms>/Atp7a<+>; Atp7a<em1(IMPC)J>/Y
- Rxylt1: Rxylt1<em1(IMPC)J>/Rxylt1<+>
- Slc6a20b: Slc6a20b<em1(IMPC)J>/Slc6a20b<em1(IMPC)J>
- Nt5dc2: Nt5dc2<em1(IMPC)J>/Nt5dc2<em1(IMPC)J>
- Ndufs7: Ndufs7<tm1b(EUCOMM)Hmgu>/Ndufs7<+>
- Tbc1d30: Tbc1d30<em1(IMPC)J>/Tbc1d30<em1(IMPC)J>
- Tmem79: Tmem79<tm1.1(KOMP)Wtsi>/Tmem79<tm1.1(KOMP)Wtsi>
- Tpo: Tpo<em1(IMPC)H>/Tpo<em1(IMPC)H>
- Usp53: Usp53<em1(IMPC)Tcp>/Usp53<em1(IMPC)Tcp>
- Edar: Edar<dl>/Edar<dl> PMID:892445; Edar<dl-J>/Edar<dl-J> PMID:892445; Edar<dl-J>/Edar<dl-3J>
- 1700020A23Rik: 1700020A23Rik<em1(IMPC)Mbp>/1700020A23Rik<em1(IMPC)Mbp>
- Kynu: Kynu<em1(IMPC)J>/Kynu<em1(IMPC)J>
- Gsto1: Gsto1<em1(IMPC)J>/Gsto1<em1(IMPC)J>
- Cux1 (cut-like homeobox 1): Cux1<tm1Mbu>/Cux1<tm1Mbu> PMID:11544187
- Cldn23: Cldn23<em1(IMPC)J>/Cldn23<em1(IMPC)J>
- Fnld: Fnld/Fnld<+> PMID:10036977
- Wnt10a: Wnt10a<tm1.1(KOMP)Vlcg>/Wnt10a<tm1.1(KOMP)Vlcg>
- Itpr3 (inositol 1,4,5-triphosphate receptor 3): Itpr3<tf>/Itpr3<tf>; Itpr3<tf-J>/Itpr3<tf-J>; Itpr3<tf-Csh>/Itpr3<tf-Csh> PMID:3996911
- Fam107b: Fam107b<tm1a(KOMP)Wtsi>/Fam107b<tm1a(KOMP)Wtsi>
- Obp2b: Obp2b<em1(IMPC)Kmpc>/Obp2b<em1(IMPC)Kmpc>
- Tubb4b: Tubb4b<em1(IMPC)J>/Tubb4b<+>
- Sox21: Sox21<em1(IMPC)Mbp>/Sox21<em1(IMPC)Mbp>
- Ppp1r12b: Ppp1r12b<em1(IMPC)J>/Ppp1r12b<em1(IMPC)J>
- Nedd1 (neural precursor cell expressed, developmentally down-regulated gene 1): Nedd1<em1(IMPC)H>/Nedd1<+>
- Csmd3 (CUB and Sushi multiple domains 3): Csmd3<em1(IMPC)Mbp>/Csmd3<em1(IMPC)Mbp>
- Wdr81: Wdr81<em1(IMPC)J>/Wdr81<+>
- Krt71: Krt71<em1(IMPC)Bay>/Krt71<em1(IMPC)Bay>
- Zfp52: Zfp52<em1(IMPV)J>/Zfp52<em1(IMPV)J>
- Adam17: Adam17<tm1Imx>/Adam17<woe> PMID:20194968
- Lrrc41: Lrrc41<em1(IMPC)J>/Lrrc41<em1(IMPC)J>
- Zfp711: Zfp711<em1(IMPC)J>/Y
- Ctnnb1: Ctnnb1<tm1(Nfkbia)Rsu>/Ctnnb1<+> PMID:11585809
- Pdik1l: Pdik1l<em1(IMPC)Mbp>/Pdik1l<em1(IMPC)Mbp>
- Ggps1: Ggps1<tm1b(EUCOMM)Wtsi>/Ggps1<+>
- Eda: Eda<Ta-6J>/Y PMID:14506134; Eda<Ta>/Y PMID:13103353; Eda<Ta>/Eda<+> PMID:13103353; 10 more
- Wc: Wc/Wc<+>
- Exosc1: Exosc1<em1(IMPC)J>/Exosc1<+>
- Fyttd1: Fyttd1<em1(IMPC)J>/Fyttd1<em1(IMPC)J>
- Pdia3: Pdia3<em1(IMPC)Hmgu>/Pdia3<+>
- Dact2: Dact2<tm1b(EUCOMM)Wtsi>/Dact2<tm1b(EUCOMM)Wtsi>
- Ahr (aryl-hydrocarbon receptor): Ahr<tm1Gonz>/Ahr<tm1Gonz> PMID:9396142
- Shby: Shby<2H>/Shby<2H>
- Slc39a10: Slc39a10<em1(IMPC)J>/Slc39a10<+>
- Mysm1 (myb-like, SWIRM and MPN domains 1): Mysm1<tm1a(KOMP)Wtsi>/Mysm1<tm1a(KOMP)Wtsi>
- Snai2: Snai2<tm1.1(KOMP)Vlcg>/Snai2<tm1.1(KOMP)Vlcg>
- 4930558K02Rik: 4930558K02Rik<em1(IMPC)J>/4930558K02Rik<em1(IMPC)J>
- Il33: Il33<tm1.1(KOMP)Vlcg>/Il33<tm1.1(KOMP)Vlcg>
- Dnase1l2: Dnase1l2<em1(IMPC)J>/Dnase1l2<em1(IMPC)J>
- Shank1: Shank1<em1(IMPC)Mbp>/Shank1<em1(IMPC)Mbp>
- Wnt3a: Wnt3a<em1(IMPC)Ccpcz>/Wnt3a<+>
- Cdh12: Cdh12<em1(IMPC)J>/Cdh12<em1(IMPC)J>
- Pkmyt1: Pkmyt1<em1(IMPC)J>/Pkmyt1<+>
- Rpl7l1: Rpl7l1<tm2b(EUCOMM)Hmgu>/Rpl7l1<+>
- Adamtsl4 (ADAMTS-like 4): Adamtsl4<em1(IMPC)J>/Adamtsl4<em1(IMPC)J>
- Trpv3 (transient receptor potential cation channel, subfamily V, member 3): Trpv3<tm1Apat>/Trpv3<tm1Apat> PMID:15746429
- Hnrnph2: Hnrnph2<em1(IMPC)J>/Y; Hnrnph2<em1(IMPC)J>/Hnrnph2<em1(IMPC)J>
- Brip1: Brip1<em1(IMPC)J>/Brip1<em1(IMPC)J>
- Krtap17-1 (keratin associated protein 17-1): Krtap17-1<tm1.1(KOMP)Vlcg>/Krtap17-1<tm1.1(KOMP)Vlcg>
- Acy1: Acy1<em1(IMPC)J>/Acy1<em1(IMPC)J>
- Sack1h (scaffolding CK1 anchoring protein H): Fam83h<em1(IMPC)Ccpcz>/Fam83h<em1(IMPC)Ccpcz>
- Hephl1: Hephl1<cw>/Hephl1<cw> PMID:5911159
- Fam167a: Fam167a<em1(IMPC)Ccpcz>/Fam167a<em1(IMPC)Ccpcz>
- Cgref1: Cgref1<em1(IMPC)J>/Cgref1<em1(IMPC)J>
- C7: C7<em1(IMPC)J>/C7<em1(IMPC)J>
- Cracd: Cracd<em1(IMPC)J>/Cracd<em1(IMPC)J>
- Recql4: Recql4<tm1.1(KOMP)Vlcg>/Recql4<+>
- Abca2: Abca2<em1(IMPC)J>/Abca2<em1(IMPC)J>
- Zc3h13: Zc3h13<em1(IMPC)J>/Zc3h13<+>
- Taco1: Taco1<em1(IMPC)J>/Taco1<em1(IMPC)J>
- ap: ap/ap
- Stxbp5l: Stxbp5l<tm1.1(KOMP)Vlcg>/Stxbp5l<tm1.1(KOMP)Vlcg>
- Utp20: Utp20<em1(IMPC)J>/Utp20<+>
- Fbxo10 (F-box protein 10): Fbxo10<em1(IMPC)J>/Fbxo10<em1(IMPC)J>
- Sec61g: Sec61g<em1(IMPC)J>/Sec61g<+>
- Ids: Ids<tm1Eto>/Ids<tm1Eto> PMID:22704483
- Ssq: Ssq/0 PMID:10021368
- Rassf8: Rassf8<tm1.1(KOMP)Vlcg>/Rassf8<+>
- Sgk3: Sgk3<fz>/Sgk3<fz> PMID:14779004; Sgk3<fz-fy>/Sgk3<fz-fy>
- Padi3: Padi3<tm1a(KOMP)Wtsi>/Padi3<tm1a(KOMP)Wtsi> PMID:27866708
- Abcd3: Abcd3<em1(IMPC)J>/Abcd3<em1(IMPC)J>
- Tmem33: Tmem33<em1(IMPC)J>/Tmem33<em1(IMPC)J>
- Krt23: Krt23<em1(IMPC)J>/Krt23<em1(IMPC)J>
- Dync1li2 (dynein, cytoplasmic 1 light intermediate chain 2): Dync1li2<em1(IMPC)J>/Dync1li2<+>
- Plod2: Plod2<em1(IMPC)J>/Plod2<+>
- Dgat1: Dgat1<tm1Far>/Dgat1<tm1Far> PMID:19028692
- Creg2: Creg2<em1(IMPC)J>/Creg2<em1(IMPC)J>
- Fa2h: Fa2h<em1(IMPC)Mbp>/Fa2h<em1(IMPC)Mbp>
- Tuba8: Tuba8<em1(IMPC)J>/Tuba8<em1(IMPC)J>

Identifier: MP:0000367
Synonyms: abnormal pelage morphology
Parent terms: is a abnormal skin adnexa morphology
Child terms with annotated genes: abnormal guard hair morphology (22); abnormal awl hair morphology (15); abnormal zigzag hair morphology (30); abnormal auchene hair morphology (14); abnormal duvet hair morphology (3); abnormal coat appearance (1080); abnormal hair shaft morphology (83)
